Disease: X-Linked Intellectual Developmental Disorders
Species: Rattus norvegicus
Database: Rat Genome Database disease ontology annotations
Description: A class of genetic disorders resulting in INTELLECTUAL DISABILITY that is associated either with mutations of GENES located on the X CHROMOSOME or aberrations in the structure of the X chromosome (SEX CHROMOSOME ABERRATIONS).
Identifier: DOID:9005867
Synonyms: X-Linked Intellectual Developmental Disorder; X-Linked Mental Retardation; X-Linked Mental Retardation Disorders; X Linked Mental Retardation Syndromes
Parent terms: is a X-linked monogenic disease; is a intellectual disability; is a Nervous System Heredodegenerative Disorders
Child terms with annotated genes: Danon disease (2); Allan-Herndon-Dudley syndrome (1); non-syndromic X-linked intellectual disability (38); cerebral creatine deficiency syndrome 1 (4); syndromic X-linked intellectual disability (68); alpha thalassemia-X-linked intellectual disability syndrome (1); Charcot-Marie-Tooth disease X-linked recessive 4 (1); syndromic microphthalmia 1 (2); methylmalonic acidemia and homocysteinemia cblX type (1); CK syndrome (1); severe congenital encephalopathy due to MECP2 mutation (1); adrenoleukodystrophy (13); Rett syndrome (15); mucopolysaccharidosis II (2); fragile X syndrome (12); FG syndrome (3); Menkes disease (3); Lesch-Nyhan syndrome (2); pyruvate decarboxylase deficiency (8); Coffin-Lowry syndrome (1); INTELLECTUAL DEVELOPMENTAL DISORDER, X-LINKED, WITH PANHYPOPITUITARISM (1); Wittwer Syndrome (2); Roifman Syndrome (1); X-Linked Mental Retardation with Isolated Growth Hormone Deficiency (1); Atkin Syndrome (1); Classical Lissencephalies and Subcortical Band Heterotopias (3)
Evidence codes: ISO sequence orthology

Genes annotated directly (23):
- Atrx (ATRX, chromatin remodeler): ISO PMID:12116232; ISO from CTD PMID:19291773
- Gdi1 (GDP dissociation inhibitor 1): ISO PMID:22002931; ISO from CTD PMID:8826463
- Fgd1 (FYVE, RhoGEF and PH domain containing 1): ISO from CTD PMID:11940089
- Dlg3 (discs large MAGUK scaffold protein 3): ISO from CTD PMID:15185169; ISO PMID:15185169
- Huwe1 (HECT, UBA and WWE domain containing E3 ubiquitin protein ligase 1): ISO from ClinVar PMID:25741868
- Arhgef9 (Cdc42 guanine nucleotide exchange factor 9): ISO from CTD PMID:21807943
- Pcdh19 (protocadherin 19): ISO from CTD PMID:18469813
- Maoa (monoamine oxidase A): ISO from CTD PMID:8503438
- Zfp711 (zinc finger protein 711): ISO from CTD PMID:19377476
- Upf3b (UPF3B, regulator of nonsense mediated mRNA decay): ISO from CTD PMID:17704778
- Slc6a8 (solute carrier family 6 member 8): ISO from CTD PMID:18350323
- Mecp2 (methyl CpG binding protein 2): ISO PMID:11309367
- Med12 (mediator complex subunit 12): ISO PMID:17334363; ISO PMID:24039113
- Dipk2b (divergent protein kinase domain 2B): ISO from CTD PMID:21264219
- Ptchd1 (patched domain containing 1): ISO from CTD PMID:21091464
- Iqsec2 (IQ motif and Sec7 domain ArfGEF 2): ISO from CTD PMID:20473311
- Pqbp1 (polyglutamine binding protein 1): ISO from CTD PMID:14634649
- Agtr2 (angiotensin II receptor, type 2): ISO from CTD PMID:12089445
- Il1rapl1 (interleukin 1 receptor accessory protein-like 1): ISO from CTD PMID:18801879
- Ophn1 (oligophrenin 1): ISO PMID:12805098; ISO from CTD PMID:17941886; ISO PMID:21796728
- Cask (calcium/calmodulin dependent serine protein kinase): ISO from CTD PMID:19165920
- Arx (aristaless related homeobox): ISO PMID:11971879; ISO PMID:15850492
- Syp (synaptophysin): ISO from CTD PMID:19377476

Further genes annotated to more specific terms (149):
Mir199a2 Fmr1 Fmr1<em2Mcwi> Steep1 Pola1 Rbmx Mnt Sox3 Atp6ap2 Rlim Lamp2<em1> Sod1 Slc16a2 Lox E4f1 Cyfip1 App Zc4h2 Pak3 Atp6v1a Camta1 Fam50a Clcn4 Hmox1 Pitx2
Zfx Rps6ka3 Cdkl5 Phf8 Aff2 Nexmif Ogt Slitrk2 Ddx3x Hcfc1 Acox1 Fgf13 Cnksr2 Xdh Syn1 Phf6 Kdm5c Ap1s2 Thoc2 Pex13 Hsd17b10 Foxg1 Cstf2 Nphp1 Lamp2
Fmr1<em1Mzhe> Gria3 Zdhhc9 Usp9x Tspan7 Brwd3 Srpk3 Znf81 Arhgef6 Mecp2<em1Sage> Timp1 Dld Ftsj1 Igbp1 Fgfrl1 Las1l Slc9a7 Pdhx Pdhb Kif1a Hnrnph2 Lamb1 Satb2 Kif4a Klhl15
Acsbg1 Smc1a Ube2a Hivep2 Smarce1 Atp7a Pex26 Cul4b Dcx Hdac8 Sms Aifm1 Pex5 Fmr1<em1Sage> Dlat Ifng Map2 Ctcf Nkap Shroom4 Fancm Ptpn1 Ids Zdhhc15 Ercc6
Kcnj10 Sptan1 Mid2 Slc9a6 Frmpd4 Spta1 Eif2s3 Idua Ski Trpv4 Nrxn3 Naa10 Smarca1 Taf1 Acsl4 Abcd1 Mmp10 Zfp92 Msl3 Prps1 Fmr1<em1Sidb> Stag2 Usp27x Hprt1 Mmp2
Egr2 Cp Adipoq Mmp9 Wnk3 Bcor Glra2 Zmym3 Rmnd1 Gabbr2 Nsdhl Ctbp1 Sod2 Rpl10 Snap25 Nono Setdb1 Syne1 Clic2 Pdp1 Hs6st2 Flna Pdha1 Pck2
